# acyl-CoA oxidase activity

Organism: Homo sapiens
Source: Harmonizome dataset GO Molecular Function Annotations 2023
Set type: molecular function
Association: gene-molecular function associations from curated gene annotations
Measurement: association by literature curation

Catalysis of the reaction: acyl-CoA + O2 = trans-2,3-dehydroacyl-CoA + hydrogen peroxide. (Gene Ontology, GO_0003997)

Genes (7):
- CRAT (carnitine O-acetyltransferase)
- ACADL (acyl-CoA dehydrogenase long chain)
- ACOX3 (acyl-CoA oxidase 3, pristanoyl)
- ACOXL (acyl-CoA oxidase like)
- ACOX1 (acyl-CoA oxidase 1)
- ACAA1 (acetyl-CoA acyltransferase 1)
- ACOX2 (acyl-CoA oxidase 2)

Link: http://amigo.geneontology.org/amigo/term/GO:0003997
